# N6-Cyclopentyladenosine

Organism: Homo sapiens
Source: DSigDB
Evidence: ChEMBL activity

Targets (3):
- AVPR1B (arginine vasopressin receptor 1B): Potency 30881.0 nM
- RXFP1 (relaxin family peptide receptor 1): Potency 9765.4 nM; Potency 14125.4 nM
- RXFP2 (relaxin family peptide receptor 2): Potency 21862.1 nM
